Gene set: TG(15:0/18:3(9Z,12Z,15Z)/22:0)
Species: Homo sapiens
Database: Harmonizome dataset HMDB Metabolites of Enzymes
Link: http://www.hmdb.ca/metabolites/HMDB43631
Set type: metabolite
Association: protein-metabolite associations by manual literature curation
Measurement: association by literature curation

Genes (34):
MGLL, CEL, MTTP, LIPE, DGAT2, CPT2, APOA4, LIPA, PNPLA3, APOA1, P4HB, PNLIPRP2, PNLIPRP1, PLB1, PNPLA4, CPT1A, CETP, CES1, PNLIP, MOGAT3, APOB, CD36, APOA5, CPT1B, MOGAT2,
LIPC, APOE, LIPG, APOC3, LPL, MOGAT1, DGAT1, SLC27A1, LIPF
